Organism: Homo sapiens
Source: Harmonizome dataset DepMap CRISPR Gene Dependency
Set type: cell line
Association: gene-cell line associations by sensitivity of cell line to gene knockdown
Measurement: relative cell proliferation

Genes (595):
SOX7, TASOR2, OCEL1, CERS6, JAG1, ONECUT3, ESRP1, JDP2, SLC35A3, NEO1, WWP2, B3GALT6, TMEM80, HAT1, CAMK2B, LSM1, CSNK1A1L, CLU, RNF149, PDXDC1, ZDHHC15, UTS2R, KLK14, RNF217, MAB21L3,
FGFR2, AJAP1, TGFB1I1, OTULIN, SOX8, ME3, QPCTL, VTA1, PFN2, KLF10, HERC5, GEN1, MEOX1, ERBIN, KBTBD8, NDST1, MSL2, VPS26C, MTDH, PEAK3, HLA-DMA, TYROBP, KCNH3, TMEM37, CHP1,
CPSF7, KLHL35, DENND5B, NCOA5, ITPRID2, SEMA4B, MBNL2, WTIP, MRAS, FGD3, ZNF280C, SOBP, ADGRE5, M6PR, IQGAP1, OR51E1, RLN3, TTLL1, ZC3H6, TSR3, ARHGAP5, SLC6A11, SMPD1, SMCO3, TRA2A,
EPHX3, SLC71A2, ZNF35, NEK8, DPH5, GAS7, KPTN, MYO9B, TMEM167B, MDC1, NUBPL, SACK1F, RFXAP, WASHC5, DOCK9, PCMTD1, TOR1A, RCN1, PEX11A, C20orf144, PLAG1, SEPTIN6, CAPS2, RSPH6A, IER3,
FANCE, ZC3H12A, SHROOM4, LRRTM4, MPV17L, USP34, RAB21, LRRTM3, TARBP2, WASHC4, OR10H2, ADGRA3, NPC1, ANXA6, CALHM3, TCEANC, UGCG, NLGN2, LEMD3, IRGQ, DDX60L, ASAP2, ZNF181, CCDC22, TP63,
SHROOM2, MYO1F, GLA, GRHL2, SMCO4, SERPINA10, TPBGL, STK35, CHST10, ECSIT, MEP1A, MYO9A, SUPT3H, GPRIN1, IRF2, DGAT2, SLC5A2, DMAC1, G3BP2, SERPINA1, SRSF9, CAPRIN1, P2RY12, MAGOHB, RAB3GAP2,
C15orf40, GARIN4, HSPA4L, RAD54L2, SELENOI, AQP5, TIAM1, IL17D, HS6ST2, TMEM165, APEX2, COL16A1, TMCC2, NEIL1, TTPAL, PTH1R, TPCN2, FBXO41, WRN, ALDH1A3, LILRA2, ZIK1, COMMD6, TXNDC11, TBC1D13,
HTR2C, CD6, KHDC4, BABAM1, DNAJB11, CFAP263, ECI1, MZT2B, GRIN3A, UBE2L6, RBMS1, PDE5A, SELENON, TACSTD2, MEX3A, PIGS, GBP2, FOXRED1, ZNF619, REXO2, PPL, NFKBID, KIF15, ANO2, SETX,
PRDM13, SLC35A2, SCAF11, GNAT1, PAK2, RASSF5, BIRC2, MRM3, RNF135, TRIM14, CCDC14, COMMD2, EFNA5, NDUFAF5, DPY19L3, KRTAP4-5, FBXL14, TRPV2, CNGB3, KDR, FANCF, WASHC2C, TWF2, KRT40, OR5T1,
SNX29, WDR45B, RTBDN, IRF2BP2, METTL26, KDM5B, FBXW9, RNF223, ACSBG1, OR10P1, NPC2, ATPAF2, METTL23, RNF31, NRG4, PRRG1, HELZ, COX19, RNF19B, REG3A, SELENOV, CCDC90B, MOS, HS2ST1, FAM174B,
KRT27, GLI4, TNC, RAI1, GFM2, C5orf52, SYNJ2BP, MTIF2, MELTF, PET117, ZNF646, CNDP2, PTPRCAP, THSD1, NOSTRIN, ATP11A, GIN1, SCO1, PI16, HSPA13, NUP188, IFT54, ANKRD52, DSG2, VPS35L,
TRIT1, MAFK, SERF2, NDUFAF6, DMAC2L, CYP4F22, BSN, ITGB1, EXT2, NCKIPSD, MYPOP, BCKDHB, MFNG, B3GAT3, HIC1, TBC1D8, PLXND1, SSC5D, PCDH8, DBNDD1, FOXA3, ALKBH5, COMMD3, USP17L13, CST5,
MMP19, PABIR1, KRT222, TJP3, GP2, SLC49A4, APOA5, RER1, AQP6, MKX, KIF20B, JRKL, TTBK2, MORC2, TRMT10B, SYT16, KIF1C, ITPRIP, PROM1, SHB, GGN, RNASEH2A, RNASEH2B, DPH6, KIF17,
CD38, OXSM, SLFN14, OR4C15, PAXIP1, ZIC4, EFHD2, RMND1, RASA4, SELENOW, AMDHD2, IBA57, HDHD5, ALPG, CNRIP1, OSBPL11, CALHM6, YBEY, HNRNPUL2, FBXO46, TGFBRAP1, MPRIP, ZNRD2, NDUFV2, AP5Z1,
ST8SIA1, GSDMD, LMTK2, FAAP24, TRMU, EXT1, IFI27L1, CXCL14, FASTKD5, GPX2, ADAM19, LRRC41, SIDT2, UBE2T, TLX3, HABP2, DENND2B, MAN1B1, LACTB, EXTL3, ZNF638, OR51A7, CNOT11, SVEP1, CCDC93,
RPUSD3, MED16, IER3IP1, CD151, CARS2, OSBPL6, SCARF1, COG5, BLM, GUCY1B1, SCGB1D1, EPHB4, RMI2, VMA21, AKAP10, IGF1R, UTS2B, GATB, IL1RN, SLC35B2, PRMT2IP, RNASEH2C, FAM120A, MGA, CBFB,
PARP1, FSCN1, NOA1, CIMIP2A, AFF3, GIT1, ABCD3, FAM89B, LCE1D, MPHOSPH8, ME1, GPAT4, TMEM216, STEEP1, FASN, ZC3HC1, NAA60, NDUFA10, ERCC6, CDC25A, MAB21L2, EIF3K, RAB13, SNX3, NDUFC1,
MUC17, LCP2, SLC6A2, GTPBP10, NFKBIA, NDUFA1, TRIQK, CLEC18A, KCNE3, COA6, CEP85, TRIP13, NDUFS3, IL1B, TMEM151A, KCNG1, TMEM218, PBRM1, AKR1C2, PRKD2, FAM181A, CXCL12, BRICD5, SDF2L1, COX16,
MESP2, LYSET, TNKS, SLN, PACC1, MARK2, MS4A8, MTRF1, PYURF, MON2, SUB1, GHR, ANKRD39, FGFBP3, FBXO11, EPB41L5, PPP6R3, NCEH1, CYP2A7, POLG, MCRIP2, SNX5, DAXX, RASD1, COMMD4,
MYO15A, PTGR2, EIF3L, BRIP1, FANCM, NDUFAF7, F3, GGNBP2, RNF207, MRPL2, CLIC1, GPC4, NDUFB11, SHISAL2A, NR2F6, ITGA3, ANGPTL4, LOXL3, MCAT, COPRS, DARS2, OR51E2, SLC25A22, REC114, TMEM151B,
RPS6KA4, PPIH, TM9SF2, DPH1, NAXE, PAPLN, CEPT1, THRSP, TTC39A, PCMT1, CABP4, DGCR6, LUZP2, VPS39, FUNDC2, COX10, NKAPD1, OPALIN, CSNK1G1, DNAJB6, GATC, OIT3, MYH7, VPS4B, DEFB115,
RTN4R, TMEM87B, COX15, NDUFAF3, GRIN2B, OVOL1, POGK, RAG1, CIZ1, CIRSR, CLEC4F, RTL5, SERINC5, MRPL22, CDH24, CYP11A1, CCR1, SEMA3E, CTC1, CEMIP2, MINDY1, ZC3H15, TRIM28, TEKT2, DCAF10,
FIMP1, TRIM41, FOXL2NB, OR7C1, DPM3, KCNK7, AGO2, NFU1, DNAJC15, C10orf105, DOLPP1, TANGO2, MINDY2, GJA4, TRAF2, NUAK2, SRCIN1, EVL, TFB1M, TNNI3K, KIF2C, EFCAB11, GRK3, MIA2, ARHGEF7,
OAS3, B4GALT2, GFRA2, NPAS2, COA3, HOXC10, RSF1, CES2, ARF1, CRYBA1, MECR, MCCC1, STN1, NDUFAF4, FGD4, B3GNT3, NIPBL, AP5B1, PTCD2, EIF5B

Gene set: UMUC1
cell line derived from urinary_tract (Cancer Cell Line Encyclopedia)
Link: https://depmap.org/portal/cell_line/ACH-000834
